microRNA set: positive regulation of monooxygenase activity (GO:0032770)
Species: Homo sapiens
Database: miEAA, GO Annotations indirect mature

microRNAs (58):
hsa-miR-128-3p, hsa-miR-129-5p, hsa-miR-1295b-5p, hsa-miR-133a-5p, hsa-miR-140-3p, hsa-miR-1468-3p, hsa-miR-148b-3p, hsa-miR-153-3p, hsa-miR-190a-3p, hsa-miR-1912-3p, hsa-miR-19a-3p, hsa-miR-19b-3p, hsa-miR-2116-5p, hsa-miR-214-3p, hsa-miR-22-5p, hsa-miR-302b-5p, hsa-miR-302d-5p, hsa-miR-3124-3p, hsa-miR-3129-3p, hsa-miR-329-3p, hsa-miR-335-5p, hsa-miR-33a-3p, hsa-miR-362-3p, hsa-miR-3680-3p, hsa-miR-3941,
hsa-miR-409-3p, hsa-miR-410-3p, hsa-miR-4255, hsa-miR-4282, hsa-miR-4304, hsa-miR-4307, hsa-miR-448, hsa-miR-4499, hsa-miR-450b-5p, hsa-miR-466, hsa-miR-4672, hsa-miR-4724-5p, hsa-miR-4789-3p, hsa-miR-499b-5p, hsa-miR-5011-5p, hsa-miR-507, hsa-miR-548aj-5p, hsa-miR-548an, hsa-miR-548aw, hsa-miR-548e-5p, hsa-miR-548f-5p, hsa-miR-548g-5p, hsa-miR-548x-5p, hsa-miR-557, hsa-miR-5583-5p,
hsa-miR-603, hsa-miR-671-5p, hsa-miR-7-5p, hsa-miR-8066, hsa-miR-8485, hsa-miR-9-5p, hsa-miR-92a-3p, hsa-miR-96-5p
